microRNA set: Z84812.4
Species: Homo sapiens
Database: miEAA, NPInter mature

microRNAs (1):
- hsa-miR-106a-3p
